epidermal necrolysis, toxic; stevens-johnson syndrome
Homo sapiens, Harmonizome dataset GAD Gene-Disease Associations

disease cluster belonging to disease group immune (Genetic Association Database)

Set type: disease
Association: gene-disease associations curated from genetic association studies
Measurement: genetic association by data aggregation from genome-wide association and other genetic association studies

Genes (10):
- HLA-B (major histocompatibility complex, class I, B)
- HLA-DQB1 (major histocompatibility complex, class II, DQ beta 1)
- FASLG (Fas ligand)
- NFKBIZ (NFKB inhibitor zeta)
- TLR2 (toll like receptor 2)
- HLA-C (major histocompatibility complex, class I, C)
- IL4R (interleukin 4 receptor)
- HLA-DRB1 (major histocompatibility complex, class II, DR beta 1)
- HLA-A (major histocompatibility complex, class I, A)
- TLR3 (toll like receptor 3)
